GO term: regulation of sodium ion transport
Species: Danio rerio
Database: Gene Ontology annotations
Description: Any process that modulates the frequency, rate or extent of the directed movement of sodium ions (Na+) into, out of or within a cell, or between cells, by means of some agent such as a transporter or pore.
Identifier: GO:0002028
Synonyms: regulation of Na+ transport; regulation of sodium transport
Parent terms: is a regulation of metal ion transport
Regulates: regulates sodium ion transport
Child terms with annotated genes: positive regulation of sodium ion transport (4); negative regulation of sodium ion transport (3); regulation of sodium ion transmembrane transport (6)
Aspect: biological process
Evidence codes: IBA biological aspect of ancestor; IEA electronic annotation

Genes annotated directly (2):
- nkain1 (sodium/potassium transporting ATPase interacting 1): involved in, IBA
- nkain2 (sodium/potassium transporting ATPase interacting 2): involved in, IEA

Further genes annotated to more specific terms (9):
- fxyd11 (FXYD domain containing ion transport regulator 11)
- fxyd2 (FXYD domain containing ion transport regulator 2)
- fxyd3 (FXYD domain containing ion transport regulator 3)
- fxyd7 (FXYD domain containing ion transport regulator 7)
- nedd4l (NEDD4 like E3 ubiquitin protein ligase)
- scn4aa (sodium channel, voltage-gated, type IV, alpha, a)
- scn4ab (sodium channel, voltage-gated, type IV, alpha, b)
- wnk3 (WNK lysine deficient protein kinase 3)
- wnk4a (WNK lysine deficient protein kinase 4a)
